# Biosynthesis of DPAn-3-derived 13-series resolvins

Organism: Rattus norvegicus
Source: Reactome, Enrichment Map gene sets
Note: members projected from human orthologs

Genes (1):
Alox5

Identifier: 10186967
